Disease: Acute Myeloid Leukemia (AML-M2)
Species: Homo sapiens
Database: DisGeNET, all sources
UMLS: C1879321
Class: Neoplastic Process

Score 0.3 or more (125):
- FLT3 (fms related receptor tyrosine kinase 3)
- NPM1 (nucleophosmin 1)
- KIT (KIT proto-oncogene, receptor tyrosine kinase)
- RUNX1T1 (RUNX1 partner transcriptional co-repressor 1)
- RUNX1 (RUNX family transcription factor 1)
- CD33 (CD33 molecule)
- KMT2A (lysine methyltransferase 2A)
- FAS (Fas cell surface death receptor)
- AQP9 (aquaporin 9)
- BCL2 (BCL2 apoptosis regulator)
- IDH2 (isocitrate dehydrogenase (NADP(+)) 2)
- KRAS (KRas proto-oncogene, GTPase)
- ADCY7 (adenylate cyclase 7)
- ANXA2 (annexin A2)
- ANXA4 (annexin A4)
- ANXA5 (annexin A5)
- ANXA6 (annexin A6)
- ATP1B1 (ATPase Na+/K+ transporting subunit beta 1)
- CAPG (capping actin protein, gelsolin like)
- CAPN2 (calpain 2)
- CASP7 (caspase 7)
- RUNX3 (RUNX family transcription factor 3)
- CBFB (core-binding factor subunit beta)
- CCND2 (cyclin D2)
- CD9 (CD9 molecule)
- CD44 (CD44 molecule (IN blood group))
- CDK6 (cyclin dependent kinase 6)
- CEBPA (CCAAT enhancer binding protein alpha)
- CEBPD (CCAAT enhancer binding protein delta)
- CNR2 (cannabinoid receptor 2)
- CSF1R (colony stimulating factor 1 receptor)
- CSF2 (colony stimulating factor 2)
- CSF3 (colony stimulating factor 3)
- CST3 (cystatin C)
- CTNNA1 (catenin alpha 1)
- CTSH (cathepsin H)
- CTSZ (cathepsin Z)
- DAPK1 (death associated protein kinase 1)
- DHX15 (DEAH-box helicase 15)
- DNMT3A (DNA methyltransferase 3 alpha)
- LPAR1 (lysophosphatidic acid receptor 1)
- EIF4EBP1 (eukaryotic translation initiation factor 4E binding protein 1)
- ENO2 (enolase 2)
- EPHX1 (epoxide hydrolase 1)
- ERG (ETS transcription factor ERG)
- ETV6 (ETS variant transcription factor 6)
- MECOM (MDS1 and EVI1 complex locus)
- FHL2 (four and a half LIM domains 2)
- FOXO1 (forkhead box O1)
- GATA2 (GATA binding protein 2)
- GFI1 (growth factor independent 1 transcriptional repressor)
- GTF2I (general transcription factor IIi)
- H1-0 (H1.0 linker histone)
- H1-2 (H1.2 linker histone, cluster member)
- HGF (hepatocyte growth factor)
- HOXA9 (homeobox A9)
- HSPB1 (heat shock protein family B (small) member 1)
- ID2 (inhibitor of DNA binding 2)
- IDH1 (isocitrate dehydrogenase (NADP(+)) 1)
- JAK2 (Janus kinase 2)
- LPP (LIM domain containing preferred translocation partner in lipoma)
- LYL1 (LYL1 basic helix-loop-helix family member)
- MET (MET proto-oncogene, receptor tyrosine kinase)
- MLF1 (myeloid leukemia factor 1)
- MN1 (MN1 proto-oncogene, transcriptional regulator)
- MX1 (MX dynamin like GTPase 1)
- MYC (MYC proto-oncogene, bHLH transcription factor)
- MYH11 (myosin heavy chain 11)
- NF1 (neurofibromin 1)
- NRAS (NRAS proto-oncogene, GTPase)
- NTRK3 (neurotrophic receptor tyrosine kinase 3)
- NUP98 (nucleoporin 98 and 96 precursor)
- PDE4B (phosphodiesterase 4B)
- POU4F1 (POU class 4 homeobox 1)
- PTPN11 (protein tyrosine phosphatase non-receptor type 11)
- PVR (PVR cell adhesion molecule)
- NECTIN2 (nectin cell adhesion molecule 2)
- RGS2 (regulator of G protein signaling 2)
- S100A8 (S100 calcium binding protein A8)
- S100A10 (S100 calcium binding protein A10)
- SGK1 (serum/glucocorticoid regulated kinase 1)
- SH3GL1 (SH3 domain containing GRB2 like 1, endophilin A2)
- SPARC (secreted protein acidic and cysteine rich)
- SPI1 (Spi-1 proto-oncogene)
- STAT3 (signal transducer and activator of transcription 3)
- SVIL (supervillin)
- TCEA2 (transcription elongation factor A2)
- TERT (telomerase reverse transcriptase)
- TRH (thyrotropin releasing hormone)
- TRIO (trio Rho guanine nucleotide exchange factor)
- TSC2 (TSC complex subunit 2)
- TUBB2A (tubulin beta 2A class IIa)
- WT1 (WT1 transcription factor)
- PXDN (peroxidasin)
- NUP214 (nucleoporin 214)
- MLLT10 (MLLT10 histone lysine methyltransferase DOT1L cofactor)
- PICALM (phosphatidylinositol binding clathrin assembly protein)
- ASMTL (acetylserotonin O-methyltransferase like)
- TNFSF10 (TNF superfamily member 10)
- INPP4B (inositol polyphosphate-4-phosphatase type II B)
- DLEU2 (deleted in lymphocytic leukemia 2)
- SYNGR1 (synaptogyrin 1)
- RASGRP1 (RAS guanyl releasing protein 1)
- IFI30 (IFI30 lysosomal thiol reductase)
- GAS2L1 (growth arrest specific 2 like 1)
- SEPTIN9 (septin 9)
- EHMT2 (euchromatic histone lysine methyltransferase 2)
- PIM2 (Pim-2 proto-oncogene, serine/threonine kinase)
- PSIP1 (PC4 and SRSF1 interacting protein 1)
- VSIG4 (V-set and immunoglobulin domain containing 4)
- CHIC2 (cysteine rich hydrophobic domain 2)
- EHD3 (EH domain containing 3)
- ZBTB7A (zinc finger and BTB domain containing 7A)
- CHMP5 (charged multivesicular body protein 5)
- FXYD6 (FXYD domain containing ion transport regulator 6)
- ASXL2 (ASXL transcriptional regulator 2)
- ENAH (ENAH actin regulator)
- KMT2C (lysine methyltransferase 2C)
- BACH2 (BACH transcriptional regulator 2)
- NSD1 (nuclear receptor binding SET domain protein 1)
- BAALC (BAALC binder of MAP3K1 and KLF4)
- VOPP1 (VOPP1 WW domain binding protein)
- SPRY4 (sprouty RTK signaling antagonist 4)
- AGRN (agrin)
- MALAT1 (metastasis associated lung adenocarcinoma transcript 1)

Score 0.1 to 0.3 (2):
TP53, MIR181A1HG

Score below 0.1, mostly text-mined (16):
- MPO (myeloperoxidase)
- MIR378A (microRNA 378a)
- ANPEP (alanyl aminopeptidase, membrane)
- CCND1 (cyclin D1)
- CDH1 (cadherin 1)
- LCP2 (lymphocyte cytosolic protein 2)
- MYBL1 (MYB proto-oncogene like 1)
- NCAM1 (neural cell adhesion molecule 1)
- OPRK1 (opioid receptor kappa 1)
- ABCB1 (ATP binding cassette subfamily B member 1)
- RARA (retinoic acid receptor alpha)
- RET (ret proto-oncogene)
- SEPTIN6 (septin 6)
- LIN28A (lin-28 RNA binding posttranscriptional regulator A)
- MIR223 (microRNA 223)
- NCF1 (neutrophil cytosolic factor 1)
